LINC02693 (Homo sapiens): relations recorded in curated interaction databases

LINC02693 interacts with HNRNPH1 (BioGRID) [PMID 26760575]; HSPE1 (IntAct/BioGRID) [PMID 30021884]; RIGI (BioGRID) [PMID 32513696]; TRIM25 (BioGRID) [PMID 29117863].